POLYDACTYLY, POSTAXIAL
Homo sapiens, DisGeNET, all sources

UMLS: C0220697
Class: Disease or Syndrome

Score 0.3 or more (4):
CIBAR1 GLI3 CCND2 TCTN2

Score 0.1 to 0.3 (42):
- ZBTB16 (zinc finger and BTB domain containing 16)
- GLI1 (GLI family zinc finger 1)
- IQCE (IQ motif containing E)
- CPLANE1 (ciliogenesis and planar polarity effector complex subunit 1)
- NKX2-5 (NK2 homeobox 5)
- GPC4 (glypican 4)
- GATA6 (GATA binding protein 6)
- GPC3 (glypican 3)
- HNRNPK (heterogeneous nuclear ribonucleoprotein K)
- PIK3R2 (phosphoinositide-3-kinase regulatory subunit 2)
- TBX1 (T-box transcription factor 1)
- TULP1 (TUB like protein 1)
- USP9X (ubiquitin specific peptidase 9 X-linked)
- RBM10 (RNA binding motif protein 10)
- OFD1 (OFD1 centriole and centriolar satellite protein)
- KIAA0586 (KIAA0586)
- KIAA0753 (KIAA0753)
- CILK1 (ciliogenesis associated kinase 1)
- C2CD3 (C2 domain containing 3 centriole elongation regulator)
- TCTN3 (tectonic family member 3)
- INTU (inturned planar cell polarity protein)
- IFT81 (intraflagellar transport 81)
- SUFU (SUFU negative regulator of hedgehog signaling)
- NCAPG2 (non-SMC condensin II complex subunit G2)
- IFT57 (intraflagellar transport 57)
- DYNC2I1 (dynein 2 intermediate chain 1)
- WDR35 (WD repeat domain 35)
- CC2D2A (coiled-coil and C2 domain containing 2A)
- LMBR1 (limb development membrane protein 1)
- TMEM237 (transmembrane protein 237)
- TMEM231 (transmembrane protein 231)
- CSPP1 (centrosome and spindle pole associated protein 1)
- B9D2 (B9 domain containing 2)
- ARL6 (ARF like GTPase 6)
- UQCC2 (ubiquinol-cytochrome c reductase complex assembly factor 2)
- IFT43 (intraflagellar transport 43)
- NKX2-6 (NK2 homeobox 6)
- CEP120 (centrosomal protein 120)
- BBS12 (Bardet-Biedl syndrome 12)
- CRB2 (crumbs cell polarity complex component 2)
- CTU2 (cytosolic thiouridylase subunit 2)
- KIF7 (kinesin family member 7)

Score below 0.1, mostly text-mined (15):
GLI2, HOXA@, HPD, HTC2, RANGAP1, TBX3, ZNF141, MKKS, CCN6, AGO2, VSX1, DDX59, EVC2, CFAP418, KIAA0825
